Organism: Homo sapiens
Source: Enrichr library lncHUB lncRNA Co-Expression
Set type: genes whose expression correlates most with the named gene across public RNA-seq samples
Resource: https://amp.pharm.mssm.edu/lnchub/

Genes (100):
- AACS (acetoacetyl-CoA synthetase)
- ABCC11 (ATP binding cassette subfamily C member 11)
- ABCC12 (ATP binding cassette subfamily C member 12)
- ACSM1 (acyl-CoA synthetase medium chain family member 1)
- AFMID (arylformamidase)
- AKR1B15 (aldo-keto reductase family 1 member B15)
- ALDH3B2 (aldehyde dehydrogenase 3 family member B2)
- ALOX15B (arachidonate 15-lipoxygenase type B)
- APMAP (adipocyte plasma membrane associated protein)
- APOD (apolipoprotein D)
- ATG3 (autophagy related 3)
- ATOSA (atos homolog A)
- ATP6V0E1 (ATPase H+ transporting V0 subunit e1)
- AZGP1 (alpha-2-glycoprotein 1, zinc-binding)
- BMPR1B (bone morphogenetic protein receptor type 1B)
- BORCS5 (BLOC-1 related complex subunit 5)
- CCDC196 (coiled-coil domain containing 196)
- CCDC57 (coiled-coil domain containing 57)
- CIAPIN1 (cytokine induced apoptosis inhibitor 1)
- CIB3 (calcium and integrin binding family member 3)
- CLPSL1 (colipase like 1)
- CLPSL2 (colipase like 2)
- COPB2 (coat protein complex I subunit beta 2)
- CTPS2 (CTP synthase 2)
- CXorf66 (chromosome X open reading frame 66)
- CYP2A13 (cytochrome P450 family 2 subfamily A member 13)
- CYP2A7 (cytochrome P450 family 2 subfamily A member 7)
- DBI (diazepam binding inhibitor, acyl-CoA binding protein)
- EDDM3B (epididymal protein 3B)
- EMC3 (ER membrane protein complex subunit 3)
- EYS (EGF-like photoreceptor maintenance factor)
- FAM24A (family with sequence similarity 24 member A)
- GGTLC2 (gamma-glutamyltransferase light chain 2)
- GLYATL1B (glycine-N-acyltransferase like 1B)
- GRB14 (growth factor receptor bound protein 14)
- GUSB (glucuronidase beta)
- H2AC8 (H2A clustered histone 8)
- H2AJ (H2A.J histone)
- H3C6 (H3 clustered histone 6)
- H4C8 (H4 clustered histone 8)
- IGSF22 (immunoglobulin superfamily member 22)
- LINC03040 (long independently transcribed non-coding RNA 3040)
- LYZL4 (lysozyme like 4)
- MFN1 (mitofusin 1)
- MPHOSPH6 (M-phase phosphoprotein 6)
- MPV17L (MPV17 mitochondrial inner membrane protein like)
- MS4A18 (membrane spanning 4-domains A18)
- MUCL1 (mucin like 1)
- MYO3B (myosin IIIB)
- MYOM2 (myomesin 2)
- NAA50 (N-alpha-acetyltransferase 50, NatE catalytic subunit)
- OR2J1 (olfactory receptor family 2 subfamily J member 1)
- OR8H3 (olfactory receptor family 8 subfamily H member 3)
- PANO1 (proapoptotic nucleolar protein 1)
- PARD6B (par-6 family cell polarity regulator beta)
- PCYT1A (phosphate cytidylyltransferase 1A, choline)
- PIP (prolactin induced protein)
- PLAAT2 (phospholipase A and acyltransferase 2)
- POLR2C (RNA polymerase II subunit C)
- PPP1R2 (protein phosphatase 1 regulatory inhibitor subunit 2)
- PPP1R2B (PPP1R2 family member B)
- PSME3IP1 (proteasome activator subunit 3 interacting protein 1)
- PXMP4 (peroxisomal membrane protein 4)
- RAD51C (RAD51 paralog C)
- RERG (RAS like estrogen regulated growth inhibitor)
- RIPOR3 (RIPOR family member 3)
- RMP64 (ribonuclease MRP subunit p64)
- RNASE12 (ribonuclease A family member 12 (inactive))
- RNF103-CHMP3 (RNF103-CHMP3 readthrough)
- RPGRIP1L (RPGRIP1 like)
- RRP7A (ribosomal RNA processing 7 homolog A)
- RSPRY1 (ring finger and SPRY domain containing 1)
- S100G (S100 calcium binding protein G)
- SERHL2 (serine hydrolase like 2)
- SERPINA6 (serpin family A member 6)
- SLCO1B7 (solute carrier organic anion transporter family member 1B7 (putative))
- SOD1 (superoxide dismutase 1)
- SPANXN5 (SPANX family member N5)
- SPICE1 (spindle and centriole associated protein 1)
- SPINK8 (serine peptidase inhibitor Kazal type 8 (putative))
- SRD5A1 (steroid 5 alpha-reductase 1)
- SULT1C3 (sulfotransferase family 1C member 3)
- SYAP1 (synapse associated protein 1)
- TASOR2 (transcription activation suppressor family member 2)
- TBC1D24 (TBC1 domain family member 24)
- TCEANC (transcription elongation factor A N-terminal and central domain containing)
- TERB2 (telomere repeat binding bouquet formation protein 2)
- TFG (trafficking from ER to golgi regulator)
- TMEM86A (transmembrane protein 86A)
- TOMM70 (translocase of outer mitochondrial membrane 70)
- TPRG1 (tumor protein p63 regulated 1)
- TRMT2B (tRNA methyltransferase 2B)
- TRPS1 (transcriptional repressor GATA binding 1)
- UGT2B11 (UDP glucuronosyltransferase family 2 member B11)
- UGT2B28 (UDP glucuronosyltransferase family 2 member B28)
- USF3 (upstream transcription factor family member 3)
- VN1R2 (vomeronasal 1 receptor 2)
- WFDC6 (WAP four-disulfide core domain 6)
- XAGE5 (X antigen family member 5)
- ZNF75A (zinc finger protein 75A)

Gene list: LINC02169
